Organism: Homo sapiens
Source: Enrichr library ARCHS4 IDG Coexp
Set type: genes whose expression correlates most with the named gene across public RNA-seq samples
Resource: http://amp.pharm.mssm.edu/archs4

Genes (299):
ABCA9, AC008072.1, AC024560.3, ACOT11, ACVR2A, ADAM32, ADAMTSL3, AGO3, AK9, AKAP9, AKR1B15, AL023806.1, ALG11, ALPK1, AMN1, ANGPT4, ANKLE1, ANKRD20A19P, ANKRD36, ANKRD36BP2, ANKRD36C, AP002962.1, AP4S1, APC, APOL4,
ARHGAP28, ARID1B, ARID4B, ASB3, ASB4, ASPA, ASTN2, ATAD2B, ATF7IP, ATP10B, ATP9B, B4GALNT2, BAZ2B, BEST3, BLOC1S6, BRWD1, C12orf60, C12orf76, C18orf32, C4orf36, CACNB4, CAPS2, CCDC122, CCDC125, CCDC144A,
CCDC148, CCDC169, CCDC171, CCDC30, CCDC90B, CDKL5, CECR7, CEP43, CFL1P1, CLN5, CNTNAP3B, CRMP1, CRYBB2P1, CSTPP1, CTD-2554C21.2, CYB5R4, CYB5R5, CYP3A5, CYP46A1, CYSLTR1, DAAM1, DDHD1, DELEC1, DMAC2L, DNAJC10,
DNM1P51, DPY19L2P2, DPYSL2, DYNAP, EFCAB3, EFCAB5, EFCAB6, EFCAB7, EFHC1, EPB41L4A, EPPIN, ERV3-1, ERVW-1, FAM221A, FAM228B, FAM241A, FAM47E, FBXL2, FBXO15, FCRL5, FER, FGF13, FGGY, FNBP1L, FOXL2NB,
FRK, FRYL, FSIP2, FTO, FZD3, GADL1, GALR1, GDAP1, GGNBP1, GLIPR1L2, GOLGA2P11, GPR137C, GPR155, GSTA4, GSTM2, GSTO2, GYG2P1, HELB, HLA-L, HTN1, HTN3, HTRA4, IFT81, IGFL4, INO80C,
INSL6, INTU, IQCF3, KANSL1L, KCNE4, KCNJ5, KCNV1, KIAA1328, KIAA2012, KIR3DX1, KLF8, KMT2E, KYNU, L3MBTL1, LCLAT1, LCORL, LDHAL6CP, LHFPL5, LINC00680, LINC02898, LRRTM4, MAGI2, MAP2, MBD5, MCF2L2,
MDM4, MIPOL1, MLLT11, MORC4, MRPL42, MTRFR, MTRNR2L12, MYEF2, MYLK3, MYORG, N4BP2L2, NEDD4, NOPCHAP1, NOVA1, NPAP1, NREP, NXNL2, ODF2L, OLA1P3, OR11A1, ORC4, PABPC1P2, PARP15, PATE4, PCBP2P1,
PCDHA4, PCDHGA8, PEAK1, PGAP1, PKD1L2, PLEKHA5, POTEC, POU5F2, PPIP5K2, PPP5D1P, PRDM5, PUS7L, RASEF, RDH16, REDIC1, REV3L, REXO1L1P, RFX3, RGPD5, RGSL1, RO60, RP1-76C18.1, RP11-10O17.1, RP11-124L9.2, RP11-153M7.3,
RP11-226E21.4, RP11-307A17.2, RP11-308D16.2, RP11-453N18.1, RP11-455G16.1, RP11-484L7.2, RP11-526A4.1, RP11-536C10.3, RP11-574M7.1, RP11-577N1.2, RP11-646I6.3, RP11-749H20.3, RP11-74M13.4, RP5-1063M23.3, RPAP2, RPS4XP5, RSPRY1, RUFY2, SCART1, SETBP1, SFT2D2, SHC4, SHISA9, SHPRH, SKINT1L,
SLC14A2, SLC22A25, SLFN12L, SOX11, SPATA6L, SPTLC3, SRD5A1, SSBP2, SSTR2, STK33, STMN1, SULT1B1, SZT2, TCAF2, TCTN1, TEX35, TEX9, TIGD1, TMC2, TMEM106B, TMEM182, TMEM212, TOGARAM1, TOGARAM2, TPH2,
TRAPPC3L, TRMT9B, TTC3, TTC7B, TUBA1A, TUT4, TVP23C, UGGT2, UNC80, USP33, UTS2B, VEZT, VPS13B, WDPCP, WHAMMP3, WTIP, XRCC2, ZBTB25, ZC3H11D, ZDHHC15, ZDHHC21, ZKSCAN1, ZNF100, ZNF254, ZNF280D,
ZNF292, ZNF333, ZNF33A, ZNF37A, ZNF37BP, ZNF382, ZNF429, ZNF471, ZNF480, ZNF519, ZNF562, ZNF585A, ZNF626, ZNF667, ZNF670-ZNF695, ZNF675, ZNF708, ZNF780A, ZNF791, ZNF8, ZNF814, ZNF823, ZNF91, ZSCAN30

Gene list: TBCK IDG kinase ARCHS4 coexpression
